microRNA set: mir-4429
Organism: Homo sapiens
Source: miEAA, miRBase Family precursor

microRNAs (1):
hsa-mir-4429
